Set: regulation of spindle organization
Species: Homo sapiens
Database: Harmonizome dataset GO Biological Process Annotations 2025
Description: Any process that modulates the rate, frequency or extent of the assembly, arrangement of constituent parts, or disassembly of the microtubule spindle. (Gene Ontology, GO_0090224)
Link: http://amigo.geneontology.org/amigo/term/GO:0090224
Set type: biological process
Association: gene-biological process associations from curated gene annotations
Measurement: association by literature curation

Genes (21):
CPAP PARP3 GNAI1 MAP9 NUMA1 DYNC1H1 FSD1 CLTC RNASE7 TPX2 ANKRD53 BORA NUP62 SENP6 STIL PSRC1 GPSM2 SASS6 RNF4 DCTN1 TACC3
